ZNF649 (zinc finger protein 649)
Homo sapiens, ChEA3 tissue library, innate immunity

Content: genes co-expressed with the factor in samples of this tissue

Co-expressed genes (300):
HSPA8P15, RP11-191A15.1, DYDC2, C1QTNF7, ZNF143, RP11-178C3.6, OTOG, FBXO42, CACNA2D3, GNMT, TJP3, RP11-162A12.3, CNN2P9, OR2T34, OR8G1, OR52V1P, AC007283.4, RBPJP5, RPL30P13, IGLV1-62, RP11-460N20.3, AC005189.6, RP1-102G20.4, ZNF77, CIR1P3,
RP11-320J16.1, LRRC34P2, RBPJP7, GHRHR, OR4D1, UGT2B10, SLC2A7, SEPTIN7P4, RPL5P6, RP11-402G3.6, DUX4L32, CTA-292E10.7, DUX4L47, PRPH2, LSP1P1, ETF1P1, KRT43P, RP1-228H13.2, SLC5A4, NIFKP1, HMGB3P1, TSHR, RPL21P103, KRTAP3-1, AKR1B10,
IL1RAPL2, SPDYE19P, AC069154.4, RP11-529F4.1, RPL23AP71, BANF1P2, UGT2B11, RPSAP37, RP13-210D15.8, RPL5P15, RP3-418A9.3, RPL23AP51, KCNH7, AC074141.1, YWHAQP6, FAR2P4, NUDT13, RP11-807C20.2, RP11-460N20.4, AC138645.2, ZNF577, PTMAP3, RBM46, NUPR2, HNRNPCP8,
RP11-263K19.8, GCNT7, FERP1, RPL23AP52, HCRTR2, GJD4, ZNF155, HNRNPMP1, RP11-94D20.1, TYW2, RP11-472I20.5, CTD-3006G17.2, OR4A49P, RCC2P4, ATP6V1E2, RP11-240B13.2, AC133644.3, ITPKA, MCM9, EEF1GP4, GOT2P3, AC066615.1, GOLGA6C, RP11-393I2.2, ZNF93,
ASLP1, INTS4, RP11-104G3.7, RPS2P1, C17orf100, NAT9, CATSPERQ, AC006026.1, HFM1, ZSCAN20, POLR2J2, ZNF615, AC118758.1, DGKA, RP11-378J18.10, FTOP1, ZNF836, RP11-597G23.1, ALOXE3, RP11-288K12.1, CTD-2651B20.5, SFTA3, SPDYE8, PIGH, CTD-2022H16.3,
SCGB2B2, PLEKHA3P1, SUPT7L, NDE1P2, SPDYE7P, ZFP41, AC005517.3, THAP9, GRK1, RP11-274B21.13, DHX35, RP11-700F16.2, BTBD10P1, OXNAD1, RPL7AP60, CATSPERH, KRT18P59, RP11-949J7.8, RPL30P15, OVCH2, CENPUP2, RP11-767L7.1, RPL23AP30, RBPMSLP, RP11-76H14.2,
RP11-609L3.2, IFIT6P, RP11-109N23.5, CKMT2, REXO1L2P, RPS3AP32, CTB-167G5.3, CTC-224D3.1, AC087392.1, ATP5MC1P5, DUX4L33, IQCF5, CLEC20A, RP11-388E23.3, KRTAP13-6P, AC019185.3, RP11-87N24.1, BX072566.1, DDI1, RPL31P9, RP11-347C12.8, COX6CP6, NME6, PHKA1P1, OR2Y1,
ABCC8, AC016734.2, POLR3DP1, RP11-46I8.1, SLC25A5P7, CCDC144CP, IL5, BNIP3P5, CELA2A, SLC25A6P2, RP11-1348G14.7, RPS3AP54, SNRPEP3, HINT1P1, RPL5P4, ZBTB39, ZNF781, PARS2, IQCB1, OR1AB1P, CTB-1048E9.7, CCNYL2, YES1P1, VDAC2P3, MYL10,
TMEM260, CSGALNACT1, RP11-132A1.6, RP11-396M11.1, LHCGR, RP11-213G2.5, RP11-553E24.1, SLC44A4, RP11-475E11.2, RPL10AP1, PSG4, ANKLE1, WTAPP1, RP11-458D21.5, ZNF812P, OR2T3, AC009517.2, GS1-124K5.10, LA16C-17H1.3, AC073476.1, ZNF860, ZNF230, FANCF, SIMC1, ZNF2,
RP11-252A24.2, UBE2FP1, RP11-481E4.1, BMS1P4, KYAT1, ZKSCAN4, SPICE1, TMEM14EP, RP5-875O13.6, KYAT3, RPL7P34, UGT2B15, ZNF571, ABC14-864958H18.2, VN1R81P, ZNF346, RPL21P66, COL6A4P1, FBXW9, CCNB3, CLPS, RP1-130H16.18, RPL23AP18, BTF3P9, MESP2,
RPS7P12, AC010412.1, AC022405.1, SPDYE2B, RPL7P51, AC079325.6, RP11-10G12.2, RP1-130L23.1, HNF1A, BNIPL, MTND5P14, RASSF9, MTND2P23, RP11-203I2.2, LLFOS-48D6.2, ERICH6B, CPN1, RP11-256K7.1, RP11-244H3.4, TLR10, UBE2D3P1, ELF5, RPL7P6, MYNN, KLKP1,
TBX19, AC004985.12, PRPF4, EEF1GP8, HMBOX1, PIAS1, RP11-460G11.2, RP1-292B18.1, HLA-DOA, HNRNPA1P51, RP11-555H23.1, RP11-412B14.2, BLTP3B, GATB, MRPS31P4, RP11-77G22.2, ZNF492, CD101, TTC22, HNF4G, DNAJC5G, RP11-62J1.3, CHTF8P1, C11orf21, RP11-124L9.1
